Organism: Rattus norvegicus
Source: Gene Ontology annotations
Aspect: biological process
Evidence codes: IBA biological aspect of ancestor

Genes annotated directly (1):
- Ggh (gamma-glutamyl hydrolase): involved in, IBA

Further genes annotated to more specific terms (1):
- Fpgs (folylpolyglutamate synthase)

GO term: tetrahydrofolylpolyglutamate metabolic process
The chemical reactions and pathways involving tetrahydrofolylpolyglutamate, a folate derivative comprising tetrahydrofolate attached to a chain of glutamate residues.
Identifier: GO:0046900
Synonyms: tetrahydrofolyl-[Glu](n) metabolic process; tetrahydrofolyl-[Glu](n) metabolism; tetrahydrofolylpolyglutamate metabolism
Parent terms: is a folic acid-containing compound metabolic process
Child terms with annotated genes: tetrahydrofolylpolyglutamate biosynthetic process (1)
